Organism: Homo sapiens
Source: Probes & Drugs

Targets (4):
- FTL (ferritin light chain): biochemical pActivity 5.7
- MAPT (microtubule associated protein tau): biochemical pActivity 4.55
- TGR: biochemical pActivity 5.7
- TP53 (tumor protein p53): biochemical pActivity 4.6

Compound: PD229737
